Organism: Homo sapiens
Source: DisGeNET, curated associations
Class: Disease or Syndrome

Associated genes (101):
- ABAT (4-aminobutyrate aminotransferase): score 0.30; CTD; 1 papers
- ACAT1 (acetyl-CoA acetyltransferase 1): score 0.30; CTD; 1 papers
- ACHE (acetylcholinesterase (Yt blood group)): score 0.30; CTD; 2 papers
- ADCYAP1 (adenylate cyclase activating polypeptide 1): score 0.30; CTD; 1 papers
- ADORA2A (adenosine A2a receptor): score 0.30; CTD; 1 papers
- ADRA1B (adrenoceptor alpha 1B): score 0.30; CTD; 1 papers
- AGT (angiotensinogen): score 0.30; CTD; 1 papers
- ALAD (aminolevulinate dehydratase): score 0.30; CTD; 1 papers
- ALPL (alkaline phosphatase, biomineralization associated): score 0.30; CTD; 2 papers
- APEX1 (apurinic/apyrimidinic endodeoxyribonuclease 1): score 0.30; CTD; 1 papers
- APOE (apolipoprotein E): score 0.30; CTD; 1 papers
- ATP7A (ATPase copper transporting alpha): score 0.30; CTD; 1 papers
- BCHE (butyrylcholinesterase): score 0.30; CTD; 3 papers
- BDNF (brain derived neurotrophic factor): score 0.30; CTD; 3 papers
- CAT (catalase): score 0.30; CTD; 3 papers
- CCK (cholecystokinin): score 0.30; CTD; 1 papers
- CHAT (choline O-acetyltransferase): score 0.30; CTD; 1 papers
- CHRM1 (cholinergic receptor muscarinic 1): score 0.30; CTD; 5 papers
- CHRNA3 (cholinergic receptor nicotinic alpha 3 subunit): score 0.30; CTD; 1 papers
- CHRNA4 (cholinergic receptor nicotinic alpha 4 subunit): score 0.30; CTD; 2 papers
- CHRNA5 (cholinergic receptor nicotinic alpha 5 subunit): score 0.30; CTD; 2 papers
- CHRNA7 (cholinergic receptor nicotinic alpha 7 subunit): score 0.30; CTD; 5 papers
- CHRNB4 (cholinergic receptor nicotinic beta 4 subunit): score 0.30; CTD; 2 papers
- CLU (clusterin): score 0.30; CTD; 1 papers
- ABCC2 (ATP binding cassette subfamily C member 2): score 0.30; CTD; 1 papers
- CNR1 (cannabinoid receptor 1): score 0.30; CTD; 1 papers
- CRH (corticotropin releasing hormone): score 0.30; CTD; 6 papers
- CYP11A1 (cytochrome P450 family 11 subfamily A member 1): score 0.30; CTD; 1 papers
- DRD1 (dopamine receptor D1): score 0.30; CTD; 2 papers
- DRD2 (dopamine receptor D2): score 0.30; CTD; 3 papers
- DRD3 (dopamine receptor D3): score 0.30; CTD; 1 papers
- FAAH (fatty acid amide hydrolase): score 0.30; CTD; 1 papers
- FGF2 (fibroblast growth factor 2): score 0.30; CTD; 1 papers
- FOXG1 (forkhead box G1): score 0.30; CTD; 1 papers
- FOS (Fos proto-oncogene, AP-1 transcription factor subunit): score 0.30; CTD; 4 papers
- GABRA5 (gamma-aminobutyric acid type A receptor subunit alpha5): score 0.30; CTD; 1 papers
- GAD2 (glutamate decarboxylase 2): score 0.30; CTD; 2 papers
- GAMT (guanidinoacetate N-methyltransferase): score 0.30; CTD; 1 papers
- GNB3 (G protein subunit beta 3): score 0.30; CTD; 1 papers
- GRIK1 (glutamate ionotropic receptor kainate type subunit 1): score 0.30; CTD; 1 papers
- HTR1A (5-hydroxytryptamine receptor 1A): score 0.30; CTD; 3 papers
- HTR1B (5-hydroxytryptamine receptor 1B): score 0.30; CTD; 1 papers
- IDH2 (isocitrate dehydrogenase (NADP(+)) 2): score 0.30; CTD; 1 papers
- IFNB1 (interferon beta 1): score 0.30; CTD; 1 papers
- IL1B (interleukin 1 beta): score 0.30; CTD; 1 papers
- IL6 (interleukin 6): score 0.30; CTD; 1 papers
- IMPA1 (inositol monophosphatase 1): score 0.30; CTD; 1 papers
- INS (insulin): score 0.30; CTD; 2 papers
- KCNA2 (potassium voltage-gated channel subfamily A member 2): score 0.30; CTD; 1 papers
- KCNJ11 (potassium inwardly rectifying channel subfamily J member 11): score 0.30; CTD; 1 papers
- KCNQ2 (potassium voltage-gated channel subfamily Q member 2): score 0.30; CTD; 1 papers
- LEP (leptin): score 0.30; CTD; 1 papers
- LETM1 (leucine zipper and EF-hand containing transmembrane protein 1): score 0.30; CTD; 1 papers
- MECP2 (methyl-CpG binding protein 2): score 0.30; CTD; 1 papers
- MT3 (metallothionein 3): score 0.30; CTD; 1 papers
- NGF (nerve growth factor): score 0.30; CTD; 1 papers
- NGFR (nerve growth factor receptor): score 0.30; CTD; 1 papers
- NOS1 (nitric oxide synthase 1): score 0.30; CTD; 1 papers
- NOS2 (nitric oxide synthase 2): score 0.30; CTD; 1 papers
- NPY (neuropeptide Y): score 0.30; CTD; 3 papers
- OPRK1 (opioid receptor kappa 1): score 0.30; CTD; 2 papers
- OPRM1 (opioid receptor mu 1): score 0.30; CTD; 2 papers
- OXT (oxytocin/neurophysin I prepropeptide): score 0.30; CTD; 6 papers
- PAM (peptidylglycine alpha-amidating monooxygenase): score 0.30; CTD; 1 papers
- PDYN (prodynorphin): score 0.30; CTD; 1 papers
- POLG (DNA polymerase gamma, catalytic subunit): score 0.30; CTD; 2 papers
- POMC (proopiomelanocortin): score 0.30; CTD; 6 papers
- PRKCD (protein kinase C delta): score 0.30; CTD; 1 papers
- PTGS2 (prostaglandin-endoperoxide synthase 2): score 0.30; CTD; 1 papers
- PVALB (parvalbumin): score 0.30; CTD; 1 papers
- REST (RE1 silencing transcription factor): score 0.30; CTD; 1 papers
- SLC1A1 (solute carrier family 1 member 1): score 0.30; CTD; 1 papers
- SLC2A1 (solute carrier family 2 member 1): score 0.30; CTD; 3 papers
- SLC6A1 (solute carrier family 6 member 1): score 0.30; CTD; 1 papers
- SLC6A2 (solute carrier family 6 member 2): score 0.30; CTD; 1 papers
- SLC8A1 (solute carrier family 8 member A1): score 0.30; CTD; 1 papers
- SLC8A3 (solute carrier family 8 member A3): score 0.30; CTD; 1 papers
- SOD2 (superoxide dismutase 2): score 0.30; CTD; 1 papers
- SST (somatostatin): score 0.30; CTD; 3 papers
- SSTR2 (somatostatin receptor 2): score 0.30; CTD; 1 papers
- CDKL5 (cyclin dependent kinase like 5): score 0.30; CTD; 1 papers
- SYN2 (synapsin II): score 0.30; CTD; 1 papers
- TBCD (tubulin folding cofactor D): score 0.30; CTD; 1 papers
- TCF4 (transcription factor 4): score 0.30; CTD; 1 papers
- TRH (thyrotropin releasing hormone): score 0.30; CTD; 2 papers
- TSC1 (TSC complex subunit 1): score 0.30; CTD; 1 papers
- TSC2 (TSC complex subunit 2): score 0.30; CTD; 2 papers
- SLC30A1 (solute carrier family 30 member 1): score 0.30; CTD; 1 papers
- MPDZ (multiple PDZ domain crumbs cell polarity complex component): score 0.30; CTD; 1 papers
- NRP2 (neuropilin 2): score 0.30; CTD; 1 papers
- SIGMAR1 (sigma receptor chaperone 1): score 0.30; CTD; 1 papers
- PNKP (polynucleotide kinase 3'-phosphatase): score 0.30; CTD; 1 papers
- GHRL (ghrelin and obestatin prepropeptide): score 0.30; CTD; 1 papers
- RBFOX1 (RNA binding fox-1 homolog 1): score 0.30; CTD; 1 papers
- CNNM2 (cyclin and CBS domain divalent metal cation transport mediator 2): score 0.30; CTD; 1 papers
- PLPPR1 (phospholipid phosphatase related 1): score 0.30; CTD; 1 papers
- SLC17A7 (solute carrier family 17 member 7): score 0.30; CTD; 1 papers
- SLC12A5 (solute carrier family 12 member 5): score 0.30; CTD; 1 papers
- MIB1 (MIB E3 ubiquitin protein ligase 1): score 0.30; CTD; 1 papers
- PIGM (phosphatidylinositol glycan anchor biosynthesis class M): score 0.30; CTD; 1 papers
- HCN1 (hyperpolarization activated cyclic nucleotide gated potassium channel 1): score 0.30; CTD; 1 papers

Disease: Clonic Seizures
UMLS: C0234535
